Relations of Homo sapiens OR4L1 in curated interaction databases, through Pathway Commons

OR4L1 interacts with ESR2 (BioGRID) [PMID 29509190].